Organism: Homo sapiens
Source: Probes & Drugs

Targets (7):
- FLT1 (fms related receptor tyrosine kinase 1): biochemical pActivity 6.72
- TNIK (TRAF2 and NCK interacting kinase): inhibitor; biochemical pActivity 7.59
- MAP3K11 (mitogen-activated protein kinase kinase kinase 11): biochemical pActivity 5.34
- AURKA (aurora kinase A): biochemical pActivity 6.29
- GCK (glucokinase): biochemical pActivity 5.44
- STK17A (serine/threonine kinase 17a): biochemical pActivity 6.36
- FLT4 (fms related receptor tyrosine kinase 4): biochemical pActivity 7.52

Compound: TNIK-IN-3
